Phenotype: larval lateral G tracheal branch
Species: Drosophila melanogaster
Database: FlyBase phenotype annotations (phenotypic class, or the anatomical structure affected)
Description: Secondary trachea that branch from (or close to) the tracheal node where segments of lateral trunk from adjacent metameres fuse. There are 2 or 3 of these per metamere.
Identifier: FBbt:00000372
Synonyms: LG
Parent terms: is a embryonic/larval lateral group tracheal branch

Genes whose perturbation gives this phenotype (2):
- bnl (branchless): bnl<00857> PMID:10535739
- crp (cropped): crp<k10415> PMID:25888431
